microRNA set: GO0060078 regulation of postsynaptic membrane potential
Species: Mus musculus
Database: miEAA, miRWalk GO mature

microRNAs (3):
- mmu-miR-223-3p
- mmu-miR-301b-3p
- mmu-miR-9-5p
